Organism: Xenopus tropicalis
Source: Gene Ontology annotations
Aspect: biological process
Evidence codes: IBA biological aspect of ancestor; IEA electronic annotation

Genes annotated directly (1):
- mt-co2: involved in, IBA

Genes annotated directly: acts upstream of or within, IEA (5):
mt-nd4, mt-nd4l, mt-nd5, ndufa7, ndufs1

Further genes annotated to more specific terms (46):
sdhaf2, ndufa8, ndufb8, cox6c, ndufv1, cox4i1, cox7a2l, uqcrb, cox7c, LOC100127750, cox6a2, cox6cl, XB5730115, ndufb9, mt-cyb, mt-nd2, uqcrh, sdhd, ndufv3, ndufs8, cox5b.2, cox7a1, uqcrq, cox4i2, ndufv2,
uqcrfs1, ndufs6, cox5a, me1, uqcr11, ndufb6, sdha, ndufs2, ndufc2, ndufa10, cox5b, cyc1, ndufa11, cox7a2, sdhc, cox6a1, ndufaf1, mt-co3, cox7b, uqcr10, cycs

GO term: ATP synthesis coupled electron transport
The transfer of electrons through a series of electron donors and acceptors, generating energy that is ultimately used for synthesis of ATP.
Identifier: GO:0042773
Parent terms: is a respiratory electron transport chain; part of oxidative phosphorylation
Child terms with annotated genes: mitochondrial ATP synthesis coupled electron transport (47)
